# MyD88-dependent toll-like receptor signaling pathway

Organism: Xenopus laevis
Source: Gene Ontology annotations
Aspect: biological process
Evidence codes: IEA electronic annotation

A toll-like receptor signaling pathway in which the MyD88 adaptor molecule mediates transduction of the signal. Toll-like receptors directly bind pattern motifs from a variety of microbial sources to initiate an innate immune response.

Genes annotated directly (2):
- myd88.S (myeloid differentiation primary response 88 S homeolog): acts upstream of or within, IEA
- myd88.L (myeloid differentiation primary response 88 L homeolog): acts upstream of or within, IEA

Identifier: GO:0002755
Synonyms: MyD88-dependent TLR signaling pathway; MyD88-dependent toll-like receptor signalling pathway
Parent terms: is a toll-like receptor signaling pathway
